Organism: Mus musculus
Source: Gene Ontology annotations
Aspect: cellular component
Further genes annotated only to more specific terms: 1893
Evidence codes: IBA biological aspect of ancestor; IDA direct assay; IEA electronic annotation; IGI genetic interaction; IMP mutant phenotype; IPI physical interaction; ISO sequence orthology; ISS sequence or structural similarity

Genes annotated directly (82):
- 9630013A20Rik (RIKEN cDNA 9630013A20 gene): part of, IDA PMID:28041882
- Ago2 (argonaute RISC catalytic subunit 2): part of, IDA (part of brain) PMID:24427314; ISO
- Bop1 (block of proliferation 1): part of, IEA; ISO PMID:18809582
- Brca1 (breast cancer 1, early onset): part of, IEA; ISO PMID:18809582
- Casc3 (exon junction complex subunit): part of, IDA PMID:12843282
- Cbx1 (chromobox 1): part of, IDA PMID:21874018
- Cbx3 (chromobox 3): part of, IDA PMID:21874018
- Cpsf6 (cleavage and polyadenylation specific factor 6): part of, IEA; ISO PMID:18809582
- Csnk1a1 (casein kinase 1, alpha 1): part of, IDA PMID:21709260
- Csnk1e (casein kinase 1, epsilon): part of, IDA PMID:21709260
- Dazap1 (DAZ associated protein 1): part of, IBA; IEA; ISO
- Ddx1 (DEAD box helicase 1): part of, IEA; ISO PMID:18809582
- Ddx4 (DEAD box helicase 4): part of, IDA (part of testis) PMID:17141210
- Ddx5 (DEAD box helicase 5): part of, IBA; ISO PMID:18809582
- Dhx9 (DExH-box helicase 9): part of, ISS; IBA; ISO; ISO PMID:18809582
- Dyrk1a (dual-specificity tyrosine phosphorylation regulated kinase 1a): part of, IDA PMID:21709260
- Dyrk2 (dual-specificity tyrosine phosphorylation regulated kinase 2): part of, IDA PMID:21709260
- Eef2 (eukaryotic translation elongation factor 2): part of, IBA; ISO; IEA; ISO PMID:18809582
- Eefsec (eukaryotic elongation factor, selenocysteine-tRNA-specific): part of, IDA PMID:22992746
- Elavl1 (ELAV like RNA binding protein 1): part of, IDA PMID:17971298; IEA
- Gsk3b (glycogen synthase kinase 3 beta): part of, IDA PMID:21709260
- Gtf3c1 (general transcription factor III C 1): part of, IDA PMID:19299493
- Hdac1 (histone deacetylase 1): part of, IDA PMID:21874018
- Hnrnpa1: part of, ISS; IEA; ISO; ISO PMID:18809582
- Hnrnpa3: part of, ISO; IEA
- Hnrnph2: part of, IBA; IEA; ISO PMID:18809582
- Hnrnpu: part of, IDA PMID:25921091; ISS; IBA; ISO; 1 more
- Ighmbp2 (immunoglobulin mu DNA binding protein 2): part of, IDA PMID:19158098
- Iqgap1 (IQ motif containing GTPase activating protein 1): part of, IDA PMID:21709260; IGI with Nron PMID:21709260
- Jakmip1 (janus kinase and microtubule interacting protein 1): part of, ISO (part of neuron) PMID:14718537
- Jarid2 (jumonji and AT-rich interaction domain containing 2): part of, IDA PMID:21874018
- Jmjd6 (jumonji domain containing 6): part of, IDA PMID:21060799
- Jrk (JRK helix-turn-helix protein): part of, IDA PMID:11756500
- Kdm5b (lysine demethylase 5B): part of, IDA PMID:21874018
- Larp7: part of, IEA; ISS; ISO
- Lncbate1 (brown adipose tissue enriched long non-coding RNA 1): part of, IDA PMID:25921091
- Lrpprc (leucine-rich PPR-motif containing): part of, IDA (part of liver) PMID:22045337
- Lrrk2 (leucine-rich repeat kinase 2): part of, IDA (part of brain) PMID:24427314
- Mrpl10 (mitochondrial ribosomal protein L10): part of, ISS
- Nfatc2 (nuclear factor of activated T cells, cytoplasmic, calcineurin dependent 2): part of, IDA PMID:21709260
- Npm1 (nucleophosmin 1): part of, IBA; IEA; ISO PMID:18809582
- Nucleolin (nucleolin multifunctional protein): part of, ISS; IEA; ISO; ISO PMID:18809582
- Nup50 (nucleoporin 50): part of, ISO PMID:18809582
- Nup62 (nucleoporin 62): part of, IEA; ISO PMID:18809582
- Pa2g4 (proliferation-associated 2G4): part of, ISO PMID:18809582
- Pabpc1 (poly(A) binding protein, cytoplasmic 1): part of, ISS; IBA; ISO
- Pabpn1 (poly(A) binding protein, nuclear 1): part of, IDA PMID:22844456; ISS; IEA; ISO
- Patl2 (protein associated with topoisomerase II homolog 2 (yeast)): colocalizes with, ISS
- Rnf2 (ring finger protein 2): part of, IDA PMID:21874018
- Ro60 (Ro60, Y RNA binding protein): part of, IDA PMID:14680639; ISS; IBA; IEA; 1 more
- Rpl13a (ribosomal protein L13A): part of, IDA PMID:23460747; IEA; ISO; ISO PMID:18809582
- Rpl22 (ribosomal protein L22): part of, IEA; ISO PMID:18809582
- Rpl27 (ribosomal protein L27): part of, IEA; ISO PMID:18809582
- Rpl4 (ribosomal protein L4): part of, IEA; ISO PMID:18809582
- Rpl5 (ribosomal protein L5): part of, ISO; ISO PMID:18809582
- Rpl7 (ribosomal protein L7): part of, ISO PMID:18809582
- Rps3a1 (ribosomal protein S3A1): part of, ISS; IEA; ISO; ISO PMID:18809582
- Rps5 (ribosomal protein S5): part of, IEA; ISO PMID:18809582
- Rps6 (ribosomal protein S6): part of, ISO PMID:18809582
- Rps7 (ribosomal protein S7): part of, IEA; ISO PMID:18809582
- Ruvbl1 (RuvB-like AAA ATPase 1): part of, IDA PMID:19299493; IEA
- Ruvbl2 (RuvB-like AAA ATPase 2): part of, IDA PMID:19299493; IEA
- Secisbp2 (SECIS binding protein 2): part of, IDA PMID:22992746; IBA
- Setdb1 (SET domain, bifurcated 1): part of, IDA PMID:21874018
- Slbp (stem-loop binding protein): part of, IDA PMID:15358832
- Slirp (SRA stem-loop interacting RNA binding protein): part of, IDA (part of liver) PMID:22045337; IBA
- Stau1 (staufen double-stranded RNA binding protein 1): part of, IDA PMID:12843282
- Suv39h1 (suppressor of variegation 3-9 1): part of, IDA PMID:21874018
- Suz12 (SUZ12 polycomb repressive complex 2 subunit): part of, IPI with 9630013A20Rik PMID:28041882
- Syncrip (synaptotagmin binding, cytoplasmic RNA interacting protein): part of, ISS; IBA; ISO
- Tdrd1 (tudor domain containing 1): part of, IDA (part of testis) PMID:17141210
- Tdrd6 (tudor domain containing 6): part of, IDA (part of testis) PMID:17141210
- Tdrd7 (tudor domain containing 7): part of, IDA (part of testis) PMID:17141210
- Tia1 (cytotoxic granule-associated RNA binding protein 1): part of, ISO; IEA
- Top2b (topoisomerase (DNA) II beta): part of, ISS
- Trp53cor1 (tumor protein p53 pathway corepressor 1): part of, IDA PMID:21709260
- Tunar (Tcl1 upstream neural differentiation associated RNA): part of, IDA PMID:24530304
- Xpo1 (exportin 1): part of, IEA; ISO PMID:18809582
- Ybx2 (Y box protein 2): part of, IDA PMID:15665108
- Yy1 (YY1 transcription factor): part of, IDA PMID:21874018
- Zfp36 (zinc finger protein 36): part of, IDA PMID:10330172; IDA PMID:17971298; IDA PMID:22844456; ISS; 2 more
- Zfp36l1 (zinc finger protein 36, C3H type-like 1): part of, IDA PMID:24700863; IDA PMID:24733888; IMP PMID:27102483; ISS; 2 more

Genes annotated directly: part of, ISS; ISO (10):
- Akap8l (A kinase anchor protein 8-like)
- Hnrnpab
- Nup98 (nucleoporin 98)
- Rnf135 (ring finger protein 135)
- Zfp827 (zinc finger protein 827)
- Hnrnpd
- Rplp0 (ribosomal protein lateral stalk subunit P0)
- Actn4 (actinin alpha 4)
- Hnrnpk
- Hspa8 (heat shock protein family A (Hsp70) member 8)

Genes annotated directly: part of, ISS; IEA; ISO (21):
- Ilf2 (interleukin enhancer binding factor 2)
- Hsf1 (heat shock factor 1)
- Top2a (topoisomerase (DNA) II alpha)
- Mepce (methylphosphate capping enzyme)
- Xrcc5 (X-ray repair complementing 5)
- Tefm (transcription elongation factor, mitochondrial)
- Rps9 (ribosomal protein S9)
- Ilf3 (interleukin enhancer binding factor 3)
- Ybx1 (Y box protein 1)
- Rps8 (ribosomal protein S8)
- Ncbp1 (nuclear cap binding protein subunit 1)
- Cbx5 (chromobox 5)
- Rps4x (ribosomal protein S4, X-linked)
- Hnrnpa2b1
- Rps3 (ribosomal protein S3)
- Hnrnpl
- Erg (ETS transcription factor)
- Rigi (RNA sensor RIG-I)
- Nsrp1 (nuclear speckle regulatory protein 1)
- Igf2bp1 (insulin-like growth factor 2 mRNA binding protein 1)
- Mrpl41 (mitochondrial ribosomal protein L41)

Genes annotated directly: part of, IBA (24):
- Efl1 (elongation factor like GTPase 1)
- Esrp2 (epithelial splicing regulatory protein 2)
- Esrp1 (epithelial splicing regulatory protein 1)
- Pih1d1 (PIH1 domain containing 1)
- L1td1 (LINE-1 type transposase domain containing 1)
- Hnrnpf
- Rbm45 (RNA binding motif protein 45)
- Celf6 (CUGBP, Elav-like family member 6)
- Rbm12b2 (RNA binding motif protein 12 B2)
- Celf5 (CUGBP, Elav-like family member 5)
- Rbm12b1 (RNA binding motif protein 12 B1)
- Pabpc4l (poly(A) binding protein, cytoplasmic 4-like)
- Pabpc1l (poly(A) binding protein, cytoplasmic 1-like)
- Myef2 (myelin basic protein expression factor 2, repressor)
- Hnrnph1
- Celf3 (CUGBP, Elav-like family member 3)
- Celf4 (CUGBP, Elav-like family member 4)
- Ddx17 (DEAD box helicase 17)
- Hnrnpm
- Secisbp2l (SECIS binding protein 2-like)
- Grsf1 (G-rich RNA sequence binding factor 1)
- Pih1d2 (PIH1 domain containing 2)
- Rbm12 (RNA binding motif protein 12)
- Celf1 (CUGBP, Elav-like family member 1)

Genes annotated directly: part of, ISO (22):
- Apobec3 (apolipoprotein B mRNA editing enzyme, catalytic polypeptide 3)
- Aqp7 (aquaporin 7)
- Atxn2 (ataxin 2)
- Eif4a3 (eukaryotic translation initiation factor 4A3)
- Eif4a3l1 (eukaryotic translation initiation factor 4A3 like 1)
- Eif4a3l2 (eukaryotic translation initiation factor 4A3 like 2)
- Fmr1
- Gapdh (glyceraldehyde-3-phosphate dehydrogenase)
- Gapdhrt (glyceraldehyde-3-phosphate dehydrogenase, retrotransposed)
- Gapdhrt2 (glyceraldehyde-3-phosphate dehydrogenase, retrotransposed 2)
- Hnrnpr
- Hspa1a (heat shock protein family A (Hsp70) member 1A)
- Hspa1b (heat shock protein family A (Hsp70) member 1B)
- Lsm1 (LSM1 homolog, mRNA degradation associated)
- Myo5a (myosin VA)
- Pabpc4 (poly(A) binding protein, cytoplasmic 4)
- Pabpc6 (poly(A) binding protein, cytoplasmic 6)
- Rpl26 (ribosomal protein L26)
- Rps2 (ribosomal protein S2)
- Srrt (serrate RNA effector molecule homolog (Arabidopsis))
- Tep1 (telomerase associated protein 1)
- Tial1 (Tia1 cytotoxic granule-associated RNA binding protein-like 1)

Genes annotated directly: part of, IEA (9):
- Elavl2 (ELAV like RNA binding protein 2)
- Elavl4 (ELAV like RNA binding protein 4)
- Elavl3 (ELAV like RNA binding protein 3)
- Larp6
- Snu13
- Rpl7a (ribosomal protein L7A)
- Rpp14 (ribonuclease P 14 subunit)
- Ssb (small RNA binding exonuclease protection factor La)
- Rpp21 (ribonuclease P 21 subunit)

Genes annotated directly: part of, IEA; IBA (4):
Celf2, Rbms1, Rbms2, Rbms3

Genes annotated directly: part of, IEA; ISO (5):
- Actb (actin, beta)
- Eprs1 (glutamyl-prolyl-tRNA synthetase 1)
- Zc3h14 (zinc finger CCCH type containing 14)
- Phax (phosphorylated adaptor for RNA export)
- Zc3h18 (zinc finger CCCH-type containing 18)

GO term: ribonucleoprotein complex
A macromolecular complex that contains both RNA and protein molecules.
Identifier: GO:1990904
Synonyms: protein-RNA complex; RNA-protein complex; RNP
Parent terms: is a protein-containing complex
Child terms with annotated genes: spliceosomal complex (212); telomerase holoenzyme complex (22); sno(s)RNA-containing ribonucleoprotein complex (28); small nuclear ribonucleoprotein complex (1113); ribonuclease P complex (30); preribosome (105); RNAi effector complex (323); multi-eIF complex (2); translation initiation ternary complex (1); ribosomal subunit (181); signal recognition particle (23); pre-snoRNP complex (7); translation initiation complex (3); cytosolic translation preinitiation complex (19); histone pre-mRNA 3'end processing complex (6); TERT-RMRP complex (1)
